# negative regulation of exonuclease activity (GO:1905778)

Organism: Homo sapiens
Source: miEAA, GO Annotations indirect mature

microRNAs (126):
- hsa-let-7e-5p
- hsa-miR-106a-3p
- hsa-miR-122-5p
- hsa-miR-1225-3p
- hsa-miR-1228-5p
- hsa-miR-1233-3p
- hsa-miR-124-3p
- hsa-miR-1247-3p
- hsa-miR-1248
- hsa-miR-125a-3p
- hsa-miR-1273h-5p
- hsa-miR-1285-3p
- hsa-miR-129-5p
- hsa-miR-130a-3p
- hsa-miR-130b-3p
- hsa-miR-139-3p
- hsa-miR-149-3p
- hsa-miR-155-5p
- hsa-miR-15b-5p
- hsa-miR-1827
- hsa-miR-183-5p
- hsa-miR-1910-3p
- hsa-miR-196a-3p
- hsa-miR-203b-3p
- hsa-miR-218-5p
- hsa-miR-23a-3p
- hsa-miR-2467-3p
- hsa-miR-26b-5p
- hsa-miR-301a-3p
- hsa-miR-301b-3p
- hsa-miR-30b-3p
- hsa-miR-3120-5p
- hsa-miR-3135b
- hsa-miR-3160-3p
- hsa-miR-3187-5p
- hsa-miR-3192-5p
- hsa-miR-346
- hsa-miR-3612
- hsa-miR-3652
- hsa-miR-3664-5p
- hsa-miR-3666
- hsa-miR-3689a-3p
- hsa-miR-3689b-3p
- hsa-miR-3689c
- hsa-miR-377-5p
- hsa-miR-378a-5p
- hsa-miR-3929
- hsa-miR-3934-5p
- hsa-miR-3940-3p
- hsa-miR-4252
- hsa-miR-4257
- hsa-miR-4295
- hsa-miR-4430
- hsa-miR-4433a-3p
- hsa-miR-4478
- hsa-miR-4487
- hsa-miR-4522
- hsa-miR-454-3p
- hsa-miR-455-3p
- hsa-miR-4635
- hsa-miR-4649-3p
- hsa-miR-4680-5p
- hsa-miR-4683
- hsa-miR-4722-5p
- hsa-miR-4728-5p
- hsa-miR-4768-3p
- hsa-miR-4793-3p
- hsa-miR-485-5p
- hsa-miR-490-3p
- hsa-miR-504-3p
- hsa-miR-508-5p
- hsa-miR-5088-3p
- hsa-miR-5189-5p
- hsa-miR-5197-5p
- hsa-miR-541-3p
- hsa-miR-542-3p
- hsa-miR-558
- hsa-miR-5692a
- hsa-miR-572
- hsa-miR-593-5p
- hsa-miR-6086
- hsa-miR-612
- hsa-miR-6128
- hsa-miR-6134
- hsa-miR-6499-3p
- hsa-miR-650
- hsa-miR-6506-3p
- hsa-miR-6510-3p
- hsa-miR-6511a-5p
- hsa-miR-6512-3p
- hsa-miR-6516-5p
- hsa-miR-654-5p
- hsa-miR-661
- hsa-miR-665
- hsa-miR-6720-5p
- hsa-miR-6742-3p
- hsa-miR-6746-5p
- hsa-miR-6776-5p
- hsa-miR-6779-5p
- hsa-miR-6780a-5p
- hsa-miR-6785-5p
- hsa-miR-6790-3p
- hsa-miR-6799-5p
- hsa-miR-6808-5p
- hsa-miR-6821-3p
- hsa-miR-6849-3p
- hsa-miR-6860
- hsa-miR-6883-5p
- hsa-miR-6884-5p
- hsa-miR-6888-3p
- hsa-miR-6888-5p
- hsa-miR-6893-5p
- hsa-miR-7106-5p
- hsa-miR-7158-3p
- hsa-miR-7160-5p
- hsa-miR-7162-3p
- hsa-miR-764
- hsa-miR-766-3p
- hsa-miR-767-5p
- hsa-miR-7703
- hsa-miR-7851-3p
- hsa-miR-7854-3p
- hsa-miR-92a-3p
- hsa-miR-939-3p
- hsa-miR-940
- hsa-miR-96-5p
